Organism: Rattus norvegicus
Source: Reactome, Enrichment Map gene sets
Note: members projected from human orthologs

Genes (23):
- AABR07044308.1
- B2m (beta-2 microglobulin)
- ENSRNOG00000064836
- H2-m10.6l (histocompatibility 2, M region locus 10.6 like)
- Lnpep (leucyl and cystinyl aminopeptidase)
- RT1-A-ps
- RT1-CE1 (RT1 class I, locus1)
- RT1-CE10 (RT1 class I, locus CE10)
- RT1-CE14 (RT1 class I, locus CE14)
- RT1-CE16 (RT1 class I, locus CE16)
- RT1-CE2 (RT1 class I, locus CE2)
- Rt1-ec3
- RT1-M1-2 (RT1 class I, locus M1, gene 2)
- RT1-M1-4 (RT1 class I, locus M1, gene 4)
- RT1-M1-5 (RT1 class I, M1, gene 5)
- RT1-M10-ps1 (RT1 class I, locus M10, pseudogene 1)
- RT1-M10-ps5
- RT1-M2 (RT1 class Ib, locus M2)
- RT1-M3-1 (RT1 class Ib, locus M3, gene 1)
- RT1-M5 (RT1 class Ib, locus M5)
- RT1-N3 (RT1 class Ib, locus N3)
- RT1-O1l1 (RT1 class Ib, locus O1 like 1)
- RT1-S3 (RT1 class Ib, locus S3)

Pathway: Endosomal Vacuolar pathway
Identifier: 10185889
